Organism: Homo sapiens
Source: DSigDB
Evidence: PubChem bioassay activity

Targets (2):
- ABCB1 (ATP binding cassette subfamily B member 1)
- ESR1 (estrogen receptor 1): Potency 26.5303 uM

Compound: Glycocholic acid
